Structure: Cppaapp
Species: Caenorhabditis elegans
Database: WormBase anatomy annotations
Description: Embryonic cell of pedigree Cppaapp.
Identifier: WBbt:0006014
Parent terms: is a body wall muscle cell from C lineage; is a embryonic cell; is a VLR

Genes expressed here (3):
- hlh-1 (Myoblast determination protein 1 homolog): WBPaper00001358; WBPaper00002044
- pha-1 (F-box domain-containing protein;FTH domain-containing protein): WBPaper00002047
- hcp-3 (Histone H3-like centromeric protein hcp-3): uncertain, WBPaper00005281
